bisindolylmaleimide IX
Homo sapiens, DSigDB

Evidence: ChEMBL activity

Targets (3):
- EHMT2 (euchromatic histone lysine methyltransferase 2): Potency 7943.3 nM
- MAPT (microtubule associated protein tau): Potency 3162.3 nM
- SIRT2 (sirtuin 2)
